# cellular response to oxygen-glucose deprivation (GO:0090650)

Organism: Mus musculus
Source: miEAA, GO Annotations indirect mature

microRNAs (10):
- mmu-miR-1298-5p
- mmu-miR-136-5p
- mmu-miR-181a-5p
- mmu-miR-181b-5p
- mmu-miR-181c-5p
- mmu-miR-181d-5p
- mmu-miR-324-3p
- mmu-miR-3473c
- mmu-miR-664-3p
- mmu-miR-9-5p
